glomerular visceral epithelial cell development
Homo sapiens, miEAA, miRPathDB GO Biological process mature

microRNAs (2):
- hsa-miR-199b-5p
- hsa-miR-199a-5p
